PMC11234204__F4
Homo sapiens, Harmonizome dataset PFOCR Pathway Figure Associations 2024

Metabolic dysregulation mediates ferroptosis in HCC (Pathway Figure Optical Character Recognition, )

Study: PMC11234204
Link: https://pfocr.wikipathways.org/figures/PMC11234204__F4.html
Set type: pathway
Association: protein-pathway associations extracted from figures in published literature
Measurement: association by literature curation

Genes (11):
- SLC7A11 (solute carrier family 7 member 11)
- SCD (stearoyl-CoA desaturase)
- DHCR7 (7-dehydrocholesterol reductase)
- STAT2 (signal transducer and activator of transcription 2)
- SLC3A2 (solute carrier family 3 member 2)
- GPX4 (glutathione peroxidase 4)
- SLC27A4 (solute carrier family 27 member 4)
- PNO1 (partner of NOB1 homolog)
- HCAR1 (hydroxycarboxylic acid receptor 1)
- BCAT2 (branched chain amino acid transaminase 2)
- TMEM147 (transmembrane protein 147)
